Organism: Homo sapiens
Source: Harmonizome dataset WikiPathways Pathways 2024
Set type: pathway
Association: protein-pathway associations from curated pathways
Measurement: association by literature curation

Genes (71):
CASK, CASP1, CASP8, CCNE1, CUL1, FBXW7, GPR37, HSPA14, HSPA1A, HSPA1B, HSPA1L, HSPA2, HSPA4, HSPA5, HSPA6, HSPA8, HSPA9, PRKN, PSMC1, PSMC2, PSMC3, PSMC4, PSMC5, PSMC6, PSMD1,
PSMD10, PSMD11, PSMD12, PSMD13, PSMD14, PSMD2, PSMD3, PSMD4, PSMD5, PSMD6, PSMD7, PSMD8, PSMD9, RNF19A, SEPTIN5, SIAH1, SIAH2, SNCA, SNCAIP, STUB1, TUBA1A, TUBA1B, TUBA1C, TUBA3C, TUBA3D,
TUBA3E, TUBA4A, TUBA4B, TUBA8, TUBAL3, TUBB, TUBB1, TUBB2A, TUBB2B, TUBB3, TUBB4A, TUBB4B, TUBB6, TUBB8, UBA1, UBE2G1, UBE2G2, UBE2J1, UBE2J2, UBE2L3, UBE2L6

Gene set: Parkin ubiquitin proteasomal system pathway
Link: https://www.wikipathways.org/pathways/WP2359.html
